# mitotic chromosome movement towards spindle pole

Organism: Caenorhabditis elegans
Source: Gene Ontology annotations
Aspect: biological process
Evidence codes: IGI genetic interaction; IMP mutant phenotype

The cell cycle process in which the directed movement of chromosomes from the center of the spindle towards the spindle poles occurs. This mediates by the shortening of microtubules attached to the chromosomes, during mitosis.

Genes annotated directly (5):
- csc-1 (Chromosome segregation and cytokinesis defective protein 1): involved in, IMP PMID:12707312
- knl-3 (Kinetochore NuLl): involved in, IMP PMID:18765790
- ndc-80 (Kinetochore protein ndc-80): involved in, IGI with spdl-1 PMID:18765790; IGI with rod-1 PMID:18765790
- rod-1 (Kinetochore-associated protein rod-1): involved in, IGI with ndc-80 PMID:18765790
- spdl-1 (Spindly-like protein spdl-1): involved in, IGI with ndc-80 PMID:18765790; IMP PMID:18765790

Identifier: GO:0007079
Synonyms: chromosome migration to spindle pole during mitosis; chromosome movement towards spindle pole during mitosis; mitotic chromosome movement to spindle pole; mitotic sister chromosome movement towards spindle pole; sister chromosome movement towards spindle pole during mitosis
Parent terms: is a chromosome movement towards spindle pole; is a mitotic cell cycle process; part of mitotic sister chromatid segregation
